Organism: Homo sapiens
Source: DIANA-TarBase v9

Targets supported by HITS-CLIP (67):
- DYRK1A (dual specificity tyrosine phosphorylation regulated kinase 1A)
- MMP24 (matrix metallopeptidase 24)
- HERPUD1 (homocysteine inducible ER protein with ubiquitin like domain 1)
- CADPS (calcium dependent secretion activator)
- ARK2C (arkadia (RNF111) C-terminal like ring finger ubiquitin ligase 2C)
- LRRC59 (leucine rich repeat containing 59)
- BIRC6 (baculoviral IAP repeat containing 6)
- LGR4 (leucine rich repeat containing G protein-coupled receptor 4)
- SEPTIN11 (septin 11)
- CBFA2T3 (CBFA2/RUNX1 partner transcriptional co-repressor 3)
- TRIM36 (tripartite motif containing 36)
- MYO5A (myosin VA)
- FASN (fatty acid synthase)
- KDM5A (lysine demethylase 5A)
- PAM (peptidylglycine alpha-amidating monooxygenase)
- AHCTF1 (AT-hook containing transcription factor 1)
- TFAP4 (transcription factor AP-4)
- FEM1C (fem-1 homolog C)
- RGMB (repulsive guidance molecule BMP co-receptor b)
- NFATC3 (nuclear factor of activated T cells 3)
- PPP1CB (protein phosphatase 1 catalytic subunit beta)
- FNBP1L (formin binding protein 1 like)
- CCNB1 (cyclin B1)
- NR1D2 (nuclear receptor subfamily 1 group D member 2)
- MEF2C (myocyte enhancer factor 2C)
- NSD3 (nuclear receptor binding SET domain protein 3)
- SYNRG (synergin gamma)
- ARPC2 (actin related protein 2/3 complex subunit 2)
- DICER1 (dicer 1, ribonuclease III)
- CLTC (clathrin heavy chain)
- TBC1D19 (TBC1 domain family member 19)
- ZSWIM6 (zinc finger SWIM-type containing 6)
- GHITM (growth hormone inducible transmembrane protein)
- OGT (O-linked N-acetylglucosamine (GlcNAc) transferase)
- EFEMP1 (EGF-like fibulin extracellular matrix protein 1)
- SEH1L (SEH1 like nucleoporin)
- SLC30A7 (solute carrier family 30 member 7)
- LAPTM4B (lysosomal protein transmembrane 4 beta)
- PRKAA1 (protein kinase AMP-activated catalytic subunit alpha 1)
- TEAD1 (TEA domain transcription factor 1)
- PPTC7 (protein phosphatase targeting COQ7)
- XPO4 (exportin 4)
- SPOPL (speckle type BTB/POZ protein like)
- AGFG1 (ArfGAP with FG repeats 1)
- GRM5 (glutamate metabotropic receptor 5)
- BMI1 (BMI1 proto-oncogene, polycomb ring finger)
- METTL16 (methyltransferase 16, RNA N6-adenosine)
- LIMCH1 (LIM and calponin homology domains 1)
- MAP3K1 (mitogen-activated protein kinase kinase kinase 1)
- ADCY1 (adenylate cyclase 1)
- JMY (junction mediating and regulatory protein, p53 cofactor)
- EEA1 (early endosome antigen 1)
- TNFRSF10B (TNF receptor superfamily member 10b)
- NUP205 (nucleoporin 205)
- CNEP1R1 (CTD nuclear envelope phosphatase 1 regulatory subunit 1)
- SPIRE1 (spire type actin nucleation factor 1)
- ADNP (activity dependent neuroprotector homeobox)
- LRRC58 (leucine rich repeat containing 58)
- LOC128125822 (uncharacterized LOC128125822)
- RBBP7 (RB binding protein 7, chromatin remodeling factor)
- PLOD2 (procollagen-lysine,2-oxoglutarate 5-dioxygenase 2)
- KLHL15 (kelch like family member 15)
- ACAT2 (acetyl-CoA acetyltransferase 2)
- PPP3CA (protein phosphatase 3 catalytic subunit alpha)
- MAP3K3 (mitogen-activated protein kinase kinase kinase 3)
- PTGFRN (prostaglandin F2 receptor inhibitor)
- CDK6 (cyclin dependent kinase 6)

Targets supported by Immunohistochemistry, qPCR (1):
- ENSG00000272980

Targets supported by Luciferase Reporter Assay (1):
- MCL1 (MCL1 apoptosis regulator, BCL2 family member)

Targets supported by PAR-CLIP (58):
KANSL2 TNRC6B DTNBP1 KPNA2 KPNA6 SEL1L3 NPTN DDR1 HIST1H3B SRSF1 ZNF280B PKN2 LRR1 ZNF367 SOCS4 CSDE1 ABI1 SUV39H2 ZNF618 RBM3 NOP9 TAB2 LMNB1 ZBTB5 DCAF7
NF1 H3-3B DNMT3B ZNF567 M6PR FRS2 INO80D BTF3 PHLPP2 MMADHC ATP6V1B2 SMARCA2 PLAG1 SAP18 USP28 HNRNPUL1 FBXL5 SDC1 CCDC6 PSMA2 MMACHC TMEM245 PHF6 DOK2 ZFP36L2
ZNF317 SLF1 MED6 SIRT5 ACVR1 PPP1R15B SETD5 MRPS16

microRNA: hsa-miR-518a-5p
